# 16397240-Table1c

Organism: Homo sapiens
Source: Harmonizome dataset GeneSigDB Published Gene Signatures
Set type: PubMedID
Association: gene-PubMedID associations by PubMedID of publication reporting gene signature
Measurement: association by data aggregation

Genes (16):
- ADAR (adenosine deaminase RNA specific)
- AXIN1 (axin 1)
- BTRC (beta-transducin repeat containing E3 ubiquitin protein ligase)
- CCND1 (cyclin D1)
- CSNK1A1 (casein kinase 1 alpha 1)
- CSNK2A1 (casein kinase 2 alpha 1)
- CTBP1 (C-terminal binding protein 1)
- CTNNB1 (catenin beta 1)
- EIF4E (eukaryotic translation initiation factor 4E)
- FRAT1 (FRAT regulator of Wnt signaling pathway 1)
- FZD1 (frizzled class receptor 1)
- MAP3K7 (mitogen-activated protein kinase kinase kinase 7)
- MYC (MYC proto-oncogene, bHLH transcription factor)
- NLK (nemo like kinase)
- PPP2R3B (protein phosphatase 2 regulatory subunit B''beta)
- WNT1 (Wnt family member 1)

Study: PMID:16397240
Link: http://genesigdb.org/genesigdb/signaturedetail.jsp?signatureId=16397240-Table1c
